collagen type XI trimer
Canis lupus familiaris, Gene Ontology annotations

A collagen heterotrimer containing type XI and type II alpha chains in alpha1(XI) alpha2(XI) alpha1(II) trimers; type XI collagen triple helices associate to form fibrils.

Identifier: GO:0005592
Parent terms: is a fibrillar collagen trimer
Aspect: cellular component
Evidence codes: IEA electronic annotation

Genes annotated directly (1):
- COL28A1 (collagen type XXVIII alpha 1 chain): part of, IEA
